Organism: Mus musculus
Source: miEAA, miRWalk GO mature

microRNAs (22):
- mmu-let-7b-5p
- mmu-miR-122-5p
- mmu-miR-125b-5p
- mmu-miR-149-5p
- mmu-miR-150-5p
- mmu-miR-15a-5p
- mmu-miR-17-5p
- mmu-miR-181a-5p
- mmu-miR-19b-3p
- mmu-miR-223-3p
- mmu-miR-24-3p
- mmu-miR-26a-5p
- mmu-miR-298-5p
- mmu-miR-301b-3p
- mmu-miR-30e-5p
- mmu-miR-340-5p
- mmu-miR-351-5p
- mmu-miR-425-5p
- mmu-mir-483
- mmu-miR-541-5p
- mmu-miR-7b-5p
- mmu-miR-9-5p

microRNA set: GO0019722 calcium mediated signaling
